# protein serine/threonine kinase binding (GO:0120283)

Organism: Homo sapiens
Source: miEAA, GO Annotations indirect mature

microRNAs (387):
hsa-let-7a-2-3p, hsa-let-7e-5p, hsa-let-7g-3p, hsa-miR-1-3p, hsa-miR-100-5p, hsa-miR-101-3p, hsa-miR-103a-2-5p, hsa-miR-106a-3p, hsa-miR-106a-5p, hsa-miR-106b-5p, hsa-miR-10a-5p, hsa-miR-10b-5p, hsa-miR-1193, hsa-miR-122-5p, hsa-miR-1227-5p, hsa-miR-124-3p, hsa-miR-124-5p, hsa-miR-1252-5p, hsa-miR-1253, hsa-miR-1258, hsa-miR-125a-5p, hsa-miR-125b-2-3p, hsa-miR-125b-5p, hsa-miR-126-5p, hsa-miR-1262,
hsa-miR-1272, hsa-miR-1273h-5p, hsa-miR-1277-5p, hsa-miR-128-3p, hsa-miR-129-5p, hsa-miR-1292-3p, hsa-miR-1296-3p, hsa-miR-1305, hsa-miR-130a-3p, hsa-miR-130b-3p, hsa-miR-132-3p, hsa-miR-1322, hsa-miR-1343-5p, hsa-miR-140-3p, hsa-miR-142-3p, hsa-miR-143-3p, hsa-miR-145-5p, hsa-miR-1468-3p, hsa-miR-150-3p, hsa-miR-150-5p, hsa-miR-153-5p, hsa-miR-15b-3p, hsa-miR-17-5p, hsa-miR-181a-2-3p, hsa-miR-181a-5p,
hsa-miR-181b-5p, hsa-miR-181c-5p, hsa-miR-181d-5p, hsa-miR-183-5p, hsa-miR-186-3p, hsa-miR-186-5p, hsa-miR-1910-3p, hsa-miR-1915-5p, hsa-miR-192-5p, hsa-miR-193a-3p, hsa-miR-193b-3p, hsa-miR-1976, hsa-miR-199a-3p, hsa-miR-19a-3p, hsa-miR-19b-3p, hsa-miR-200b-3p, hsa-miR-200c-3p, hsa-miR-203a-3p, hsa-miR-20a-5p, hsa-miR-20b-5p, hsa-miR-210-5p, hsa-miR-212-3p, hsa-miR-212-5p, hsa-miR-214-3p, hsa-miR-215-5p,
hsa-miR-216a-3p, hsa-miR-219b-5p, hsa-miR-221-3p, hsa-miR-2355-5p, hsa-miR-2392, hsa-miR-23a-3p, hsa-miR-24-3p, hsa-miR-2682-5p, hsa-miR-26a-1-3p, hsa-miR-27a-3p, hsa-miR-27b-3p, hsa-miR-29a-5p, hsa-miR-301a-3p, hsa-miR-301b-3p, hsa-miR-302a-3p, hsa-miR-302a-5p, hsa-miR-302b-3p, hsa-miR-302c-3p, hsa-miR-302d-3p, hsa-miR-302e, hsa-miR-302f, hsa-miR-30a-5p, hsa-miR-30b-3p, hsa-miR-30b-5p, hsa-miR-30c-1-3p,
hsa-miR-30c-2-3p, hsa-miR-30c-5p, hsa-miR-30d-5p, hsa-miR-30e-5p, hsa-miR-3119, hsa-miR-3122, hsa-miR-3124-3p, hsa-miR-3135b, hsa-miR-3140-3p, hsa-miR-3150a-3p, hsa-miR-3159, hsa-miR-3160-5p, hsa-miR-3163, hsa-miR-3164, hsa-miR-3175, hsa-miR-3189-3p, hsa-miR-3190-5p, hsa-miR-32-3p, hsa-miR-324-3p, hsa-miR-324-5p, hsa-miR-33a-5p, hsa-miR-33b-5p, hsa-miR-345-5p, hsa-miR-34a-3p, hsa-miR-34a-5p,
hsa-miR-34b-3p, hsa-miR-34b-5p, hsa-miR-34c-3p, hsa-miR-3606-5p, hsa-miR-3609, hsa-miR-3611, hsa-miR-3613-3p, hsa-miR-362-5p, hsa-miR-3652, hsa-miR-3662, hsa-miR-3666, hsa-miR-3668, hsa-miR-3679-3p, hsa-miR-3680-3p, hsa-miR-3681-3p, hsa-miR-3689a-3p, hsa-miR-3689b-3p, hsa-miR-3689c, hsa-miR-3692-3p, hsa-miR-371b-5p, hsa-miR-372-3p, hsa-miR-373-3p, hsa-miR-373-5p, hsa-miR-374b-3p, hsa-miR-375-3p,
hsa-miR-378a-5p, hsa-miR-381-5p, hsa-miR-383-3p, hsa-miR-3913-5p, hsa-miR-3926, hsa-miR-3942-3p, hsa-miR-412-3p, hsa-miR-421, hsa-miR-4257, hsa-miR-4260, hsa-miR-4264, hsa-miR-4266, hsa-miR-4272, hsa-miR-4273, hsa-miR-4280, hsa-miR-4282, hsa-miR-4284, hsa-miR-4289, hsa-miR-429, hsa-miR-4295, hsa-miR-4302, hsa-miR-4325, hsa-miR-433-3p, hsa-miR-4421, hsa-miR-4423-3p,
hsa-miR-4430, hsa-miR-4434, hsa-miR-4438, hsa-miR-4474-5p, hsa-miR-4480, hsa-miR-4481, hsa-miR-449c-5p, hsa-miR-4501, hsa-miR-450a-1-3p, hsa-miR-450b-5p, hsa-miR-4516, hsa-miR-4517, hsa-miR-451b, hsa-miR-4524a-5p, hsa-miR-4524b-5p, hsa-miR-454-3p, hsa-miR-455-3p, hsa-miR-4643, hsa-miR-466, hsa-miR-4661-3p, hsa-miR-4662a-5p, hsa-miR-4670-3p, hsa-miR-4676-5p, hsa-miR-4677-5p, hsa-miR-4684-5p,
hsa-miR-4691-5p, hsa-miR-4701-3p, hsa-miR-4704-5p, hsa-miR-4709-5p, hsa-miR-4717-3p, hsa-miR-4729, hsa-miR-4732-5p, hsa-miR-4737, hsa-miR-4745-5p, hsa-miR-4749-3p, hsa-miR-4762-5p, hsa-miR-4770, hsa-miR-4775, hsa-miR-4782-3p, hsa-miR-4789-3p, hsa-miR-4793-3p, hsa-miR-4795-3p, hsa-miR-4796-3p, hsa-miR-4797-3p, hsa-miR-4803, hsa-miR-483-3p, hsa-miR-486-3p, hsa-miR-491-5p, hsa-miR-493-3p, hsa-miR-494-3p,
hsa-miR-496, hsa-miR-497-3p, hsa-miR-499a-3p, hsa-miR-499b-3p, hsa-miR-500b-5p, hsa-miR-502-5p, hsa-miR-504-3p, hsa-miR-505-3p, hsa-miR-507, hsa-miR-508-5p, hsa-miR-509-3p, hsa-miR-511-5p, hsa-miR-512-3p, hsa-miR-513a-5p, hsa-miR-516a-5p, hsa-miR-5193, hsa-miR-5196-3p, hsa-miR-5197-5p, hsa-miR-519a-3p, hsa-miR-519b-3p, hsa-miR-519c-3p, hsa-miR-519d-3p, hsa-miR-520a-3p, hsa-miR-520b-3p, hsa-miR-520c-3p,
hsa-miR-520d-3p, hsa-miR-520e-3p, hsa-miR-526b-3p, hsa-miR-541-5p, hsa-miR-548a-5p, hsa-miR-548ab, hsa-miR-548ad-5p, hsa-miR-548ae-5p, hsa-miR-548ah-5p, hsa-miR-548aj-5p, hsa-miR-548ak, hsa-miR-548am-5p, hsa-miR-548ap-5p, hsa-miR-548aq-5p, hsa-miR-548ar-5p, hsa-miR-548as-5p, hsa-miR-548at-5p, hsa-miR-548au-5p, hsa-miR-548av-5p, hsa-miR-548aw, hsa-miR-548ay-5p, hsa-miR-548b-5p, hsa-miR-548bb-5p, hsa-miR-548c-3p, hsa-miR-548c-5p,
hsa-miR-548d-5p, hsa-miR-548f-5p, hsa-miR-548g-5p, hsa-miR-548h-5p, hsa-miR-548i, hsa-miR-548j-5p, hsa-miR-548k, hsa-miR-548l, hsa-miR-548o-5p, hsa-miR-548s, hsa-miR-548w, hsa-miR-548x-5p, hsa-miR-548y, hsa-miR-557, hsa-miR-5579-5p, hsa-miR-5583-3p, hsa-miR-559, hsa-miR-564, hsa-miR-5692a, hsa-miR-5696, hsa-miR-5699-3p, hsa-miR-5700, hsa-miR-5703, hsa-miR-575, hsa-miR-582-5p,
hsa-miR-584-5p, hsa-miR-589-3p, hsa-miR-590-3p, hsa-miR-593-3p, hsa-miR-6073, hsa-miR-6088, hsa-miR-616-3p, hsa-miR-616-5p, hsa-miR-640, hsa-miR-6501-5p, hsa-miR-6507-5p, hsa-miR-6509-3p, hsa-miR-651-3p, hsa-miR-6511a-5p, hsa-miR-6512-3p, hsa-miR-6513-5p, hsa-miR-660-3p, hsa-miR-661, hsa-miR-664a-3p, hsa-miR-6715b-3p, hsa-miR-6720-5p, hsa-miR-6731-5p, hsa-miR-6732-3p, hsa-miR-6733-3p, hsa-miR-6736-5p,
hsa-miR-6739-3p, hsa-miR-6742-3p, hsa-miR-6747-3p, hsa-miR-6749-3p, hsa-miR-6758-5p, hsa-miR-6763-5p, hsa-miR-6770-5p, hsa-miR-6776-5p, hsa-miR-6779-5p, hsa-miR-6780a-5p, hsa-miR-6788-5p, hsa-miR-6790-3p, hsa-miR-6792-3p, hsa-miR-6807-5p, hsa-miR-6808-5p, hsa-miR-6818-3p, hsa-miR-6820-3p, hsa-miR-6821-3p, hsa-miR-6821-5p, hsa-miR-6825-5p, hsa-miR-6830-3p, hsa-miR-6832-5p, hsa-miR-6841-3p, hsa-miR-6843-3p, hsa-miR-6844,
hsa-miR-6847-5p, hsa-miR-6848-3p, hsa-miR-6849-3p, hsa-miR-6856-5p, hsa-miR-6858-3p, hsa-miR-6878-5p, hsa-miR-6888-5p, hsa-miR-6893-5p, hsa-miR-6895-3p, hsa-miR-7-5p, hsa-miR-7151-3p, hsa-miR-7154-5p, hsa-miR-7156-5p, hsa-miR-7159-5p, hsa-miR-744-3p, hsa-miR-766-3p, hsa-miR-767-5p, hsa-miR-7703, hsa-miR-7844-5p, hsa-miR-7852-3p, hsa-miR-7977, hsa-miR-8054, hsa-miR-8060, hsa-miR-8085, hsa-miR-8485,
hsa-miR-877-5p, hsa-miR-887-5p, hsa-miR-888-5p, hsa-miR-889-3p, hsa-miR-890, hsa-miR-892b, hsa-miR-92a-3p, hsa-miR-93-5p, hsa-miR-935, hsa-miR-939-5p, hsa-miR-940, hsa-miR-96-5p
